MGP (Homo sapiens): relations recorded in MSigDB transcription factor motif sets

MGP has its expression controlled by FOXA1; MAZ; RUNX2.